GO term: heparan sulfate proteoglycan catabolic process
Species: Macaca mulatta
Database: Gene Ontology annotations
Description: The chemical reactions and pathways resulting in the breakdown of heparan sulfate proteoglycans, which consist of a core protein linked to a heparan sulfate glycosaminoglycan. The heparan sulfate chain is composed of the repeating disaccharide unit beta-(1,4)-N-acetyl-D-glucosamine-alpha-(1,4)-hexuronic acid, the former being either sulfated or deacetylated on its amino group as well as sulfated on one of its hydroxyl groups, and the latter being a mixture of sulfated and nonsulfated D-glucuronic and L-iduronic acids.
Identifier: GO:0030200
Synonyms: heparan sulfate proteoglycan breakdown; heparan sulfate proteoglycan catabolism; heparan sulfate proteoglycan degradation; heparan sulphate proteoglycan catabolic process; heparan sulphate proteoglycan catabolism
Parent terms: is a proteoglycan catabolic process; is a heparan sulfate proteoglycan metabolic process
Aspect: biological process
Evidence codes: IBA biological aspect of ancestor; IEA electronic annotation

Genes annotated directly (2):
- SGSH (N-sulfoglucosamine sulfohydrolase): involved in, IBA; IEA
- GNS (glucosamine (N-acetyl)-6-sulfatase): involved in, IBA; IEA

Genes annotated directly: involved in, IEA (5):
IDUA, IDS, GPC1, HPSE, NAGLU

Genes annotated directly: involved in, IBA (4):
- GUSBA (glucuronidase, beta, a)
- POMK (protein O-mannose kinase)
- SULF2 (sulfatase 2)
- SULF1 (sulfatase 1)
